# Gm11197

Organism: Mus musculus
Source: miEAA, NPInter mature

microRNAs (27):
- mmu-miR-133c
- mmu-miR-130b-3p
- mmu-miR-10a-5p
- mmu-miR-6382
- mmu-miR-301a-3p
- mmu-miR-346-5p
- mmu-miR-28a-5p
- mmu-miR-138-5p
- mmu-miR-682
- mmu-miR-22-3p
- mmu-miR-6341
- mmu-miR-6389
- mmu-miR-301b-3p
- mmu-miR-6921-5p
- mmu-miR-299a-5p
- mmu-miR-423-3p
- mmu-miR-10b-5p
- mmu-miR-582-5p
- mmu-miR-155-5p
- mmu-miR-365-3p
- mmu-miR-342-3p
- mmu-miR-133b-3p
- mmu-miR-721
- mmu-miR-449a-5p
- mmu-miR-139-5p
- mmu-miR-34c-5p
- mmu-miR-34b-5p
